DNAJB7 (Homo sapiens): relations recorded in MSigDB transcription factor motif sets

DNAJB7 has its expression controlled by ATP12A; BPTF; FOXA2; FOXD3; HOXA9; MEIS1.